Organism: Mus musculus
Source: Gene Ontology annotations
Aspect: biological process
Evidence codes: IBA biological aspect of ancestor; IDA direct assay; IEA electronic annotation; IMP mutant phenotype; ISO sequence orthology; ISS sequence or structural similarity

Genes annotated directly (15):
- Fbln5 (fibulin 5): involved in, IMP PMID:26399686
- Ccn1 (cellular communication network factor 1): involved in, IEA; ISO
- Cthrc1 (collagen triple helix repeat containing 1): acts upstream of or within, IMP (positively regulates osteoblast proliferation) PMID:18779865
- Itgav (integrin alpha V): involved in, IMP PMID:20675382
- Igf1r (insulin-like growth factor I receptor): involved in, ISO
- Itgb3 (integrin beta 3): involved in, IMP PMID:20675382
- Hpse (heparanase): involved in, IDA PMID:18589009; IEA; ISO
- Tmem119 (transmembrane protein 119): involved in, IDA PMID:20025746; IBA; IEA; ISO
- Bmp2 (bone morphogenetic protein 2): involved in, IMP PMID:20675382
- Abl1 (Abl proto-oncogene 1, non-receptor tyrosine kinase): acts upstream of or within, IMP PMID:22729085
- Lrp5 (low density lipoprotein receptor-related protein 5): acts upstream of or within, IMP (positively regulates osteoblast proliferation) PMID:11956231
- Gsk3b (glycogen synthase kinase 3 beta): involved in, ISO
- Sox8 (SRY (sex determining region Y)-box 8): acts upstream of or within, IMP PMID:15753123
- Gata1 (GATA binding protein 1): acts upstream of or within, IMP (positively regulates osteoblast proliferation) PMID:15005853
- Ltf (lactotransferrin): involved in, ISS; IEA; ISO

GO term: positive regulation of osteoblast proliferation
Any process that activates or increases the rate or extent of osteoblast proliferation.
Identifier: GO:0033690
Synonyms: up regulation of osteoblast proliferation; up-regulation of osteoblast proliferation; upregulation of osteoblast proliferation
Parent terms: is a positive regulation of cell population proliferation; is a regulation of osteoblast proliferation
Regulates: positively regulates osteoblast proliferation
